Platelet activation, signaling and aggregation
Rattus norvegicus, Reactome, Enrichment Map gene sets

Identifier: R-RNO-76002.1
Note: members projected from human orthologs

Genes (242):
A1bg, A2m, Aamp, Abcc4, Abhd12, Abhd6, Actg1, Actn1, Actn2, Actn4, Adra2a, Adra2b, Adra2c, Ahsg, Akt1, Alb, Aldoa, Anxa5, Apbb1ip, Aplp2, Apoa1, Apoh, Apool, App, Arrb1,
Arrb2, Bcar1, Brpf3, Calm3, Cd109, Cd36, Cd63, Cd9, Cdc37l1, Cdc42, Cfd, Chid1, Clec1b, Clec3b, Clu, Crk, Csk, Ctsw, Cyb5r1, Cyrib, Dagla, Daglb, Dgka, Dgkb, Dgkd,
Dgke, Dgkg, Dgkh, Dgki, Dgkk, Dgkq, Dgkz, Ecm1, Egf, Endod1, F13a1, F2, F2r, F2rl2, F2rl3, F8, Fam3c, Fcer1g, Fermt3, Fga, Fgb, Fgg, Flna, Fn1, Fyn,
Gas6, Gna11, Gna13, Gna14, Gna15, Gnai1, Gnai2, Gnai3, Gnaq, Gnat3, Gnb1, Gnb2, Gnb3, Gnb4, Gnb5, Gng10-ps1, Gng11, Gng12, Gng3, Gng4, Gng5, Gng7, Gng8, Gngt1, Gp1ba,
Gp1bb, Gp5, Gp6, Gp9, Grb2, Gtpbp2, Habp4, Hgf, Hrg, Igf1, Igf2, Islr, Itga2b, Itgb3, Itih3, Itih4, Itpr1, Itpr2, Itpr3, Kng1, Lamp2, Lat, Lck, Lcp2, Lefty1,
Lefty2, Lgals3bp, Lhfpl2, Ly6g6f, Lyn, Maged2, Manf, Mapk1, Mapk14, Mapk3, Mgll, Mmrn1, Mpig6b, Nhlrc2, Ola1, Orm1, P2ry1, P2ry12, Pcdh7, Pcyox1l, Pdgfa, Pdgfb, Pdpk1, Pdpn, Pecam1,
Pf4, Phactr2, Pik3ca, Pik3cb, Pik3cg, Pik3r1, Pik3r2, Pik3r3, Pik3r5, Pik3r6, Pla2g4a, Plcg2, Plek, Plg, Ppbp, Prkca, Prkcb, Prkcd, Prkce, Prkcg, Prkch, Prkcq, Pros1, Psap, Ptk2,
Ptpn1, Ptpn11, Ptpn6, Qsox1, Rab27b, Rac1, Rac2, Raf1, Rap1a, Rap1b, Rapgef3, Rapgef4, Rarres2, Rasgrp1, Rasgrp2, Rhoa, Rhob, Rhog, Sccpdh, Scg3, Selenop, Selp, Serpina1, Serpina4, Serpine1,
Serpinf2, Serping1, Shc1, Sod1, Sos1, Sparc, Spp2, Src, Srgn, Stx4, Stxbp2, Stxbp3, Syk, Sytl4, Tagln2, Tbxa2r, Tex264, Tf, Tgfb1, Tgfb2, Tgfb3, Thbs1, Timp1, Timp3, Tln1,
Tmsb4x, Tmx3, Tor4a, Trpc3, Trpc7, Tuba4a, Vav1, Vav2, Vav3, Vcl, Vegfa, Vegfb, Vegfc, Vegfd, Vti1b, Wdr1, Ywhaz
